Relations of Homo sapiens TMED4 in MSigDB transcription factor motif sets, through Pathway Commons

TMED4 has its expression controlled by ESRRA; HNF4A; NR2F2; NRF1.